ZNF335 human tf ARCHS4 coexpression
Homo sapiens, Enrichr library ARCHS4 TFs Coexp

Set type: genes whose expression correlates most with the named gene across public RNA-seq samples
Resource: http://amp.pharm.mssm.edu/archs4

Genes (299):
SMAP2, PPP1R12C, SBF1, AKAP17A, WDTC1, ADAM8, MRTFA, ITGAL, RASGRP2, DBNL, PIM3, PPM1M, GNAI2, CCDC88C, ARRDC1, RGS14, CORO7, MINK1, ATXN2L, RNF44, FMNL1, SIPA1, WAS, CLCN7, PCNX3,
NDOR1, RARA, HCLS1, FBRS, RNF31, SEPTIN9, RP11-958N24.1, SAP25, CXorf38, MED15, DNM2, ANAPC2, SETD1B, FYN, GPSM3, ZZEF1, HDAC10, ABTB1, ZBTB7B, NLRC3, MAPK8IP3, SRRM2, KDM6B, INO80E, DHX34,
SEMA4D, BCL9L, PRKCD, DENND4B, CTB-133G6.1, WDR81, CAPN15, BAZ2A, EDC4, CIC, RPS6KA1, ERN1, TESK1, PACS1, MAP3K3, GRK6, PPAN-P2RY11, PKN1, SBNO2, MOB3A, PITPNM1, GMIP, CCDC88B, TMEM259, PIEZO1,
NOD2, ADGRE5, CYTH1, ACIN1, CYTH4, EML3, ZMIZ2, PRKD2, PER1, MYO1F, ARHGDIA, LMF2, KMT2D, PLCB2, PNPLA6, SCAF1, ATP13A1, LRCH4, CRTC2, ZNF316, USP20, NLRC5, DCAF15, OGFR, PREX1,
ARHGEF1, STXBP2, IL4R, PSTPIP1, SEC16A, WASH2P, SLC35A4, GRK2, SUN2, ZNF276, ARAP1, NBEAL2, HLA-B, TNK2, CTDSP1, BCL3, TRBV5-1, PRR12, NOP53, USF2, ABHD17A, INPPL1, JADE2, ATG2A, ARRB2,
TAP2, SYMPK, USP36, CHD3, ARHGAP4, DNHD1, RAB43, JMJD7-PLA2G4B, NUMA1, PPP1R18, GIGYF1, BTN3A3, ARHGEF18, SH3BP1, TGFB1, USP19, PPP1R9B, TCIRG1, DHX38, LENG8, PRMT2IP, DOCK2, UNC13D, RHOT2, TRAPPC14,
SLC12A9, SH3BP2, EVL, RP11-274B21.2, ENGASE, XPO6, VASP, ANKRD13D, MAN2C1, ARRDC2, FZR1, LDB1, FAM78A, ARFGAP1, EHBP1L1, MYO1G, RNF166, R3HDM4, KDM5C, KCNAB2, PSD4, TEP1, DNAH1, FAM53B, HLA-A,
IRF3, FAM193B, SPI1, SUPT6H, CLCF1, TTC7A, INTS1, CAMTA2, KDM2A, MOGS, ARHGEF2, ZSWIM8, RASAL3, CTD-2207O23.3, DGKQ, TMC8, TMEM63A, TRABD, TRAPPC10, STK40, TECPR1, PRRC2A, RASA3, DEF6, TMC6,
KLF2, TUBGCP6, SHKBP1, PARP10, AXIN1, PPP6R1, PHF1, ARHGAP27, PARVG, RAPGEF1, CICP14, TNFRSF14, MYO9B, RPL23AP90, CDC42SE1, RNPEPL1, NUP210, ZAP70, IDUA, RUNX3, CABIN1, DGKZ, GGA3, PIK3CD, RASSF5,
MAP3K11, THEMIS2, PITPNB, GAK, KHNYN, MICAL1, UBA7, SRCAP, DHX16, ARHGAP30, XAB2, LBX2, ZNF865, DGKD, CARMIL2, CARD11, PGGHG, FBXW5, WIPF1, RELT, KLF13, MYH9, CSK, RIN3, UPF1,
PTK2B, CTDP1, ARHGAP9, STK10, TBC1D10C, AKNA, HLA-E, SNRNP70, TYK2, ARHGAP45, NFKB2, RP11-206L10.2, FGD3, ADCY7, ATXN7L3, ZNF646, EFHD2, CUL9, TEPSIN, ABCA7, CORO1A, ICAM3, CD6, SF1, DENND1C,
ZRANB1, ATP2A3, RELB, IQSEC1, ELL, MBD6, AP5B1, REXO1, MED25, MLLT6, LIMD2, AP5Z1, BRD2, CLASRP, CYBC1, NEURL4, CDK11B, CSNK1G2, KMT2B, JAK3, RP11-274B21.4, JUNB, STAT6, PIK3R5
